GOBP_RESPONSE_TO_LIGHT_INTENSITY
Mus musculus, MSigDB 2026.2.Mm, GO biological process

response to light intensity

Exact source: GO:0009642

Members (20):
Kcnc1, Cat, Pde6c, Gnat2, Ext1, mt-Nd3, Frmpd1, Akt2, Gnb5, Gnat1, Rho, Prph2, Cntnap2, Slc24a2, Cnga3, Scn11a, Rdh13, Slc24a4, Rgs9, Gpsm2
